Organism: Homo sapiens
Source: Harmonizome dataset CTD Gene-Chemical Interactions
Set type: chemical
Association: gene-chemical associations by manual literature curation
Measurement: association by literature curation

Genes (9):
ATM BRCA1 EPHX1 GSTP1 H2AX PARP1 PRKDC RAD51 XRCC6

Gene set: phosphoramide mustard
A phosphorodiamide that has formula C4H11Cl2N2O2P. (Chemical Entities of Biological Interest Ontology, CHEBI_8163)
Link: http://ctdbase.org/detail.go?type=chem&acc=C030090
